regulation of gliogenesis (GO:0014013)
Mus musculus, miEAA, GO Annotations indirect mature

microRNAs (37):
- mmu-let-7a-5p
- mmu-let-7b-5p
- mmu-let-7c-5p
- mmu-let-7d-5p
- mmu-let-7e-5p
- mmu-let-7f-5p
- mmu-let-7g-5p
- mmu-let-7i-5p
- mmu-miR-1199-5p
- mmu-miR-124-3p
- mmu-miR-136-5p
- mmu-miR-137-3p
- mmu-miR-138-5p
- mmu-miR-149-5p
- mmu-miR-15a-5p
- mmu-miR-185-5p
- mmu-miR-1894-5p
- mmu-miR-1943-5p
- mmu-miR-1961
- mmu-miR-202-3p
- mmu-miR-214-3p
- mmu-miR-223-3p
- mmu-miR-24-3p
- mmu-miR-26a-5p
- mmu-miR-301b-3p
- mmu-miR-3072-3p
- mmu-miR-340-5p
- mmu-miR-344d-3p
- mmu-miR-344e-3p
- mmu-miR-3473a
- mmu-miR-3473c
- mmu-miR-410-3p
- mmu-miR-741-3p
- mmu-miR-7b-5p
- mmu-miR-882
- mmu-miR-92a-3p
- mmu-miR-98-5p
